Pancreatic islet cell adenoma
Homo sapiens, Human Phenotype Ontology gene annotations

The presence of an adenoma of the pancreas with origin in a pancreatic B cell.

Identifier: HP:0008261
Parent terms: is a Neoplasm of the pancreas; is a Abnormality of the pancreatic islet cells; is a Pancreatic endocrine tumor
Child terms with annotated genes: Multiple pancreatic beta-cell adenomas (2); Insulinoma (4)

Genes with this phenotype in their diseases (3):
- CCND1 (cyclin D1): Von Hippel-Lindau disease (ORPHA:892, occasional)
- VHL (von Hippel-Lindau tumor suppressor): Von Hippel-Lindau disease (ORPHA:892, occasional)
- MEN1 (menin 1): multiple endocrine neoplasia type 1 (OMIM:131100)

Further genes annotated to more specific terms (4):
- KCNJ11 (potassium inwardly rectifying channel subfamily J member 11)
- CDKN1B (cyclin dependent kinase inhibitor 1B)
- CDKN2B (cyclin dependent kinase inhibitor 2B)
- MAFA (MAF bZIP transcription factor A)
